# toll-like receptor 9 signaling pathway

Organism: Mus musculus
Source: Gene Ontology annotations
Aspect: biological process
Evidence codes: IBA biological aspect of ancestor; IDA direct assay; IEA electronic annotation; IMP mutant phenotype; ISO sequence orthology; ISS sequence or structural similarity

The series of molecular signals initiated by a ligand binding to the endolysosomal toll-like receptor 9.

Genes annotated directly (8):
- Unc93b1 (unc-93 homolog B1, TLR signaling regulator): involved in, IMP PMID:16415873; IDA PMID:38169466; IBA; IEA; 1 more
- Irak1 (interleukin-1 receptor-associated kinase 1): involved in, ISO
- Epg5 (ectopic P-granules 5 autophagy tethering factor): acts upstream of positive effect, ISS; ISO
- Pik3ap1 (phosphoinositide-3-kinase adaptor protein 1): involved in, IMP PMID:22187458; IMP PMID:22187460
- Tlr9 (toll-like receptor 9): involved in, IDA PMID:40419769; IEA; ISO
- Nr1h4 (nuclear receptor subfamily 1, group H, member 4): involved in, IMP PMID:23372731
- Tnip2 (TNFAIP3 interacting protein 2): involved in, IMP PMID:16633345
- Havcr2 (hepatitis A virus cellular receptor 2): involved in, IMP PMID:22842346

Genes annotated directly: involved in, IEA; ISO (4):
Irak4 Irf5 Myd88 Traf6

Identifier: GO:0034162
Synonyms: TLR9 signaling pathway; toll-like receptor 9 signalling pathway
Parent terms: is a endolysosomal toll-like receptor signaling pathway
